Organism: Mus musculus
Source: miEAA, NPInter mature

microRNAs (11):
mmu-miR-128-3p, mmu-miR-186-5p, mmu-miR-204-5p, mmu-miR-211-5p, mmu-miR-362-5p, mmu-miR-382-5p, mmu-miR-500-3p, mmu-miR-5127, mmu-miR-532-5p, mmu-miR-6539, mmu-miR-7670-3p

microRNA set: NONMMUG000175
